GO term: negative regulation of chronic inflammatory response
Species: Homo sapiens
Database: Gene Ontology annotations
Description: Any process that stops, prevents, or reduces the frequency, rate, or extent of a chronic inflammatory response.
Identifier: GO:0002677
Synonyms: down regulation of chronic inflammatory response; down-regulation of chronic inflammatory response; downregulation of chronic inflammatory response
Parent terms: is a regulation of chronic inflammatory response; is a negative regulation of inflammatory response
Regulates: negatively regulates chronic inflammatory response
Aspect: biological process
Evidence codes: IDA direct assay; IEA electronic annotation

Genes annotated directly (1):
- TNFAIP3 (TNF alpha induced protein 3): involved in, IEA

Complexes and other annotated entities (1):
- hsa-miR-124-3p: involved in, IDA (occurs in keratinocyte) PMID:28847568
